Organism: Homo sapiens
Source: miEAA, NPInter mature

microRNAs (11):
hsa-miR-1197, hsa-miR-1224-3p, hsa-miR-15b-5p, hsa-miR-16-1-3p, hsa-miR-195-3p, hsa-miR-3139, hsa-miR-330-3p, hsa-miR-424-5p, hsa-miR-497-3p, hsa-miR-503-3p, hsa-miR-6835-3p

microRNA set: CLDN15
